GO term: dihydrolipoyllysine-residue succinyltransferase activity
Species: Arabidopsis thaliana
Database: Gene Ontology annotations
Description: Catalysis of the reaction: N(6)-[(R)-dihydrolipoyl]-L-lysyl-[2-oxoglutarate dehydrogenase complex component E2] + succinyl-CoA = N(6)-[(R)-S(8)-succinyldihydrolipoyl]-L-lysyl-[2-oxoglutarate dehydrogenase complex component E2] + CoA.
Identifier: GO:0004149
Synonyms: dihydrolipoamide S-succinyltransferase activity
Parent terms: is a S-succinyltransferase activity; is a catalytic activity, acting on a protein
Aspect: molecular function
Evidence codes: IBA biological aspect of ancestor; IEA electronic annotation

Genes annotated directly (2):
- AT4G26910 (Dihydrolipoamide succinyltransferase): enables, IEA; IBA
- AT5G55070 (Dihydrolipoamide succinyltransferase): enables, IEA; IBA
